Nocardioides sp. JS1661: curated Gene Ontology annotations
Source: UniProt-GOA
Evidence codes: IDA direct assay; ISS sequence or structural similarity

ether hydrolase activity (molecular function, GO:0016803)
- dnhA (2,4-dinitroanisole O-demethylase subunit alpha): enables, IDA PMID:25281383
- dnhB (2,4-dinitroanisole O-demethylase subunit beta): enables, IDA PMID:25281383

zinc ion binding (molecular function, GO:0008270)
- dnhA: enables, ISS
- dnhB: enables, ISS
